Gene set: Mouse Motor Cortex-class-Glutamatergic Neuron
Species: Mus musculus
Database: Enrichr library Azimuth 2023
Set type: marker genes of a cell type
Resource: https://azimuth.hubmapconsortium.org/

Genes (9):
Ano3 Arpp21 Kalrn Nrg1 Pcsk2 Phactr1 Ptprd Satb2 Sv2b
